Transcription factor: SOHLH2 (spermatogenesis and oogenesis specific basic helix-loop-helix 2)
Organism: Homo sapiens
Source: ChEA3 tissue library, muscle
Content: genes co-expressed with the factor in samples of this tissue

Co-expressed genes (300):
MYBPH, GJD4, MAL, RP11-430A19.2, AIRE, DCLK1, ST8SIA2, IGSF22, CXCL13, AQP5, RASSF4, ADGRG5, TTC24, ELAVL2, TRIM51JP, KB-288A10.17, F13A1, IGSF23, CEACAM16, RSPH1, MEGF10, MYMK, RP11-513O17.1, IFFO1, SHF,
ZBTB7C, AQP3, AC010878.3, RPTN, PPM1E, VASH2, CDK18, HEYL, AC009237.5, IGFL1P1, SLC44A3, CLLU1-AS1, BCAS1, FLVCR2, FMNL1, ABLIM3, ASH2LP1, MRAS, RASGRF1, KIF5B, MYOG, PKP1, KCNH3, CH507-9B2.2, RP11-710E1.1,
C6orf15, PACSIN1, CTD-2195M15.1, HTR3E, NCAM1, PRUNE2, ITGA7, MFSD2A, TRMT112P5, ADAMTS7P3, KLF5, AC009518.2, REEP1, JPT1, RP11-1060J15.3, RAB15, C1orf105, TAS1R1, EXOG, CORO7, GPR153, LRRN1, CHRNA1, SEMA4C, KRT80,
INPPL1, GABRR1, AIF1L, JAM2, TTC9, CHRD, SETD7, CHRNG, CTDSPL, ZNF106, MAP3K7CL, HES6, PLEKHG5, CDK5R1, L1CAM, RTN4, GPSM2, TLR12P, MAPRE3, ENO1P2, NES, THSD1, DRP2, LMO7, S100A4,
MOB1B, ADGRA1, EGLN3, TUBB6, TMEM169, MAP1A, RMDN2, FCHSD2, FOLR1, PURB, RAPGEF1, AZIN2, TUBA1A, SLC17A2, AC006130.4, SPATS2L, IL32, EIF2AP4, CASQ2, ARNT2, TRDJ2, CCDC54, MYCL, TMEM72, CYRIA,
PIPOX, GDPD5, CH507-9B2.1, NDP, CALM1, TAMALIN, NXPE2, UTS2R, KCNA10, SYTL2, MYL6B, NDUFAF4P3, OLFML2A, LFNG, MMP11, MTATP6P20, RP11-89K18.1, TTC13, PLAAT5, ANKRD10, EXOC3L4, PRKX, LCE3A, AFAP1L1, CSDC2,
CHIT1, GRAMD2B, OSGIN2, GOLGA8B, KCNQ4, PNPLA3, OR13C6P, CCNY, PREPL, CLIC4, DLL1, WWTR1, CLSTN2, PGBD5, PRDX6, CYB5B, SERINC2, SMARCE1P2, LZTS1, CTSH, C6orf118, IGFBPL1, CH507-42P11.8, DOK3, DMBT1,
WFDC10B, RAPSN, ARL6IP5, RP11-386I14.3, COX11, MTSS2, PLIN3, FADS3, CH507-42P11.2, GNAT1, CABP7, FAM166AP5, SSX11P, RP3-468K18.7, PTP4A2P2, SYT6, GPC2, LDLRAD3, CSGALNACT2, ADGRG1, MTCO3P20, PHLDA3, ADAMTS14, PBX4, DOK7,
TNFRSF25, VAMP5, WDR5, CCDC169-SOHLH2, IGKV1OR2-108, TIGD4, CTNNA1, SERPINB12, ARL4D, PDE2A, IL20RA, NCKAP5L, ITGA6, RP11-545G3.2, C1orf216, DDX39AP1, DAG1, MICU1, VPS37B, GNAZ, CDH15, AHRR, ZFAND6, ZNF668, ADORA1,
BCL2L11, VPS36, PLAU, CCDC88A, GRB2, KIAA1549, COLQ, IGKV1D-22, MACF1, PSD2, AC009518.3, OR7E105P, CD82, AGPAT5, SNTB1, DOCK3, SHD, ATP1B3, SHISA2, RP1-186E20.1, ATAT1, TRAF4, APOL5, FAM178B, RP1-20N18.10,
CHRM4, RNF11, PPIAL4C, MLLT11, FGFBP2, AP000349.1, AP000349.2, RP11-496B10.1, SGCD, TSPAN14, DTX4, GABRR2, TNNI1, DYNC1I2, CHST15, PXN, PPP1R14B, RGMB, HSPB3, CASP3, SORT1, DPYSL5, C10orf55, TMT1B, LIMS1,
MAP3K7, PRR5, BGLAP, CDK2AP1, SPACA4, TNNT2, MICAL1, USP17L1, VAMP1, TEAD4, KRT18P41, GAB2, VDR, DEPDC7, PPME1, DMPK, WIPF3, DBI, MTCO1P20, MAMDC2, OLFML2B, FDPS, DDTP1, PEA15, BACE2
